GO term: establishment of apical/basal cell polarity
Species: Danio rerio
Database: Gene Ontology annotations
Description: The specification and formation of the polarity of a cell along its apical/basal axis.
Identifier: GO:0035089
Parent terms: is a establishment or maintenance of apical/basal cell polarity; is a establishment of monopolar cell polarity
Child terms with annotated genes: establishment of epithelial cell apical/basal polarity (4)
Aspect: biological process
Evidence codes: ISS sequence or structural similarity

Genes annotated directly (1):
- scrib (scribble planar cell polarity protein): involved in, ISS

Further genes annotated to more specific terms (4):
cdh2, cldn7b, fn1a, myo9aa
